FOXP1-IT1
Homo sapiens, Enrichr library lncHUB lncRNA Co-Expression

Set type: genes whose expression correlates most with the named gene across public RNA-seq samples
Resource: https://amp.pharm.mssm.edu/lnchub/

Genes (100):
N4BP2L2, ZNF81, TYW5, TAS2R43, LRRC37A, ARID1B, ZNF66, C6orf163, ZNF717, TAS2R46, LRRC37A2, MYSM1, SMG1, HELZ, SPDYE1, ZNF451, MDM4, ANKRD36, TAS2R3, ARL17A, ZNF207, TET2, TAS2R20, ZBTB37, SHPRH,
TNRC6B, PBOV1, ANKAR, SPDYE21, WDPCP, NOTCH2NLA, PHC3, GCNT7, ZNF26, TMPPE, CD160, ANKRD61, MGA, VPS13C, AGO3, BRWD1, SPDYE8, NKTR, TAS2R4, UBN2, HELB, PROX2, BTBD18, CCDC200, OCLM,
TAS2R31, RC3H1, KMT2A, BAZ2B, CHD9, VPS13B, KMT2C, USP34, MPHOSPH9, TAS2R30, ANKRD36B, ADAM20, GPATCH2L, SPDYE2B, ZNF782, GPR52, SPDYE9, BDP1, ARL17B, C11orf65, LCOR, GDAP2, NPIPB9, ANKRD44, ZNF141,
SPDYE6, TSSK4, ANKRD36C, SUMO4, ZNF808, HMBOX1, SPATA31G1, POU5F2, PHIP, ATAD2B, NUTM2G, TAS2R13, TAS2R50, EBLN2, SPDYE16, INO80D, SPDYE2, ZNF460, ATXN3, BIRC6, ZNF852, SPDYE5, ARID2, SREK1, TAS2R19
